premeiotic DNA replication
Aspergillus nidulans FGSC A4, Gene Ontology annotations

The replication of DNA that precedes meiotic cell division.

Identifier: GO:0006279
Synonyms: DNA replication involved in S phase involved in meiotic cell cycle; DNA replication involved in S-phase involved in meiotic cell cycle; meiotic cell cycle DNA replication; meiotic nuclear cell cycle DNA replication; nuclear cell cycle DNA replication involved in meiotic cell cycle
Parent terms: is a nuclear DNA replication; is a meiotic cell cycle process
Aspect: biological process
Evidence codes: IEA electronic annotation

Genes annotated directly: involved in, IEA (7):
ANIA_10497, ANIA_03450, ANIA_02491, ANIA_07994, ANIA_05992, ANIA_06070, ANIA_00228
